# ROCK2 (Rho associated coiled-coil containing protein kinase 2)

Organism: Homo sapiens
Source: KEA3, GTEx.coexp library
Content: genes co-expressed with the kinase across GTEx samples

Co-expressed genes (300):
ABCB10, ABCC9, ACACB, ACO1, ACVR1, ADAMTS15, ADAMTS5, ADARB1, ADCY3, ADGRL4, ADH1B, ADH5, ADIPOQ, ADIPOQ-AS1, AFAP1, AFAP1L1, AGTR1, AIDA, AIFM2, AKT3, AMOTL2, ANGPT1, ANGPT4, ANGPTL1, ANO6,
AOC3, AOC4P, ARHGAP20, ARHGEF17, ARID5B, ARMC8, ASPH, ATL3, ATRX, AXL, BCAR3, BMP6, BMPR2, BNIP2, BPNT2, C19orf12, C1QTNF1, C5orf24, CALHM5, CAPZA2, CAV1, CAV2, CAVIN1, CCDC107, CCDC50,
CD151, CD248, CD300LG, CDC73, CEP68, CHD9, CHM, CHRDL1, CHSY3, CIDEC, CLIC4, CLMAT3, CLMP, COL4A1, COL4A2, COL4A2-AS1, COPZ2, CPED1, CPM, CRIM1, CRK, CRTAP, CRTC3, CSPG4, CTIF,
DCUN1D3, DDX19A, DIAPH2, DIP2C, DIXDC1, DLC1, DNAJC13, DOCK11, EBF1, EBF3, ECM2, EEA1, EGFLAM, EHD2, EIF4EBP2, ENY2, EOGT, EPC2, EPS8, ERG, ESD, ESYT1, ESYT2, FADS3, FAM20B,
FAM241A, FAM87B, FAT4, FBXL3, FERMT2, FGF13-AS1, FHIP2A, FHL1, FILIP1L, FKBP5, FNDC3B, FOXN3, FOXO1, FOXO3, FSTL1, FZD4, FZD4-DT, GALNT15, GARRE1, GBE1, GHR, GINM1, GJA4, GPD1, HDX,
HECTD2, HIPK3, HLX-AS1, HRCT1, HSPG2, ICE1, IL6ST, IMMP2L, INPP4B, IPO7, ITGA7, ITGB1, ITIH5, ITSN1, JAK2, KCTD10, KIF13A, KLF7, KLF9, KLHL20, LAMC1, LAMC1-AS1, LATS2, LDLRAD2, LEP,
LHFPL6, LIMS1, LINC01352, LINC02185, LINC02202, LIPE, LMCD1, LPL, LPP, LVRN, MAGI2-AS3, MAN1A1, MAP4K3, MAP7D3, MBNL1, MBNL1-AS1, MCAM, MED13L, MKLN1, MMGT1, MOCS1, MPDZ, MSRB3, MYO1C, NANOS1,
NBEAL1, NID1, NMT2, NPR1, NPR2, NRIP1, OPN1SW, OSTM1, OVCH1, PAIP1, PALM2AKAP2, PARD3B, PARVA, PBRM1, PCDHB12, PCDHB7, PCDHGB7, PCGF6, PDGFRB, PEX11A, PICALM, PIK3CA, PITPNB, PKD2, PLIN1,
PLPP1, PLXNA4, PNPLA2, PPARG, PRICKLE2-AS1, PRKAA1, PRKAR2B, PRKG1, PRXL2C, PTGER3, PTPRG, PTPRM, PXDN, RAI2, RAMP2-AS1, RAP1B, RASL11A, RBMS3, RBPMS-AS1, RC3H2, REEP3, RHOQ, ROCK1, RRAS, RRN3,
RSU1, SAR1A, SBDS, SBDSP1, SEC23A, SEMA3G, SESTD1, SETBP1, SETD7, SETMAR, SGCB, SH3D19, SH3RF3, SLC19A3, SLC25A32, SLC66A1LP, SLC7A6, SLIT3, SNX9, SOCS5, SORBS1, SOS1, SPAAR, SPART, SPSB1,
SRFBP1, SRPX, SRPX2, SSB, SSPN, STAG1, STAT5A, STON1, STS, STXBP4, SVEP1, SYDE1, TACC1, TAF5L, TBC1D16, TCF7L1, TGFBR2, TGFBR3, TIMP3, TIMP4, TLN1, TMEM132C, TMEM135, TMEM47, TMTC1,
TNS1, TNS2, TRARG1, TTC33, TWSG1, UBA2, UBE2Q2, UBR1, UGGT2, UVRAG, VCL, VKORC1L1, WDR44, WTIP, YAP1, YPEL2, ZBTB16, ZBTB8A, ZC3H7A, ZEB1, ZFHX3, ZNF322, ZNF354C, ZNF639, ZNF70
